# regulation of gastric motility (GO:1905333)

Organism: Homo sapiens
Source: miEAA, GO Annotations indirect mature

microRNAs (1):
hsa-miR-92a-3p
